# abnormal bulbourethral gland morphology

Organism: Mus musculus (genes given as human orthologs)
Source: Harmonizome dataset MPO Gene-Phenotype Associations
Set type: phenotype
Association: gene-phenotype associations from phenotyping studies of knockout mice
Measurement: association by various assays depending on phenotype

any structural anomaly of any of the small paired racemose (compound tubulo-alveolar) glands below the apex of the prostate in males, located posterolateral to the membranous portion of the urethra at the base of the penis, between the two layers of the fascia of the urogenital diaphragm, in the deep perineal pouch, and enclosed by transverse fibers of the sphincter urethrae membranaceae muscle; they secrete a clear fluid known as pre-ejaculate (Cowper's fluid), and are homologous to the greater vestibular (Bartholin's) glands in the female (Mammalian Phenotype Ontology, MP_0001169)

Genes (8):
CYP11A1, FGF10, GNPTAB, LHB, LHCGR, NKX3-1, NOG, TGFB2

Link: http://www.informatics.jax.org/searches/Phat.cgi?id=MP:0001169
